Organism: Homo sapiens
Source: DisGeNET, curated associations
Class: Mental or Behavioral Dysfunction

Associated genes (9):
- DRD2 (dopamine receptor D2): score 0.60; CTD; 1 papers
- OPRM1 (opioid receptor mu 1): score 0.40; CTD; 1 papers
- BDNF (brain derived neurotrophic factor): score 0.38; CTD; 1 papers
- NGF (nerve growth factor): score 0.32; CTD; 1 papers
- POMC (proopiomelanocortin): score 0.31; CTD; 1 papers
- GABRA2 (gamma-aminobutyric acid type A receptor subunit alpha2): score 0.30; CTD; 1 papers
- LEP (leptin): score 0.30; CTD; 1 papers
- ADIPOQ (adiponectin, C1Q and collagen domain containing): score 0.30; CTD; 1 papers
- RETN (resistin): score 0.30; CTD; 1 papers

Disease: Heroin Dependence
UMLS: C0019337
